Organism: Homo sapiens
Source: Rat Genome Database disease ontology annotations
Evidence codes: IAGP association of genotype and phenotype

Genes annotated directly (1):
- GJA1 (gap junction protein alpha 1): IAGP from ClinVar PMID:11470490; IAGP from ClinVar PMID:12457340; IAGP from ClinVar PMID:25741868

Disease: Atrioventricular Septal Defect and Common Atrioventricular Junction
Identifier: DOID:9004411
Parent terms: is a atrioventricular septal defect
